Regulon: bZIP42 binding targets
Species: Arabidopsis thaliana
Database: Plant Cistrome DAP-seq (O'Malley et al. 2016)
Family: bZIP
Product: basic leucine-zipper 42
GEO sample: GSM1925799
Assay: DAP-seq on native, methylated leaf genomic DNA
Peaks: 131
Target rule: peak summit from 1,000 bp upstream to 200 bp downstream of the gene start

Genes with a peak near their start (49):
SDG14 SQE6 AT5G19150 AT3G15550 AT5G43550 AT5G61450 NF-YC9 HAOX2 emb1974 AT3G15548 PEX12 AT5G05250 AT3G14160 PSAE-2 AT1G53025 PUM18 AT5G40945 AT5G41050 CEJ1 RPL27 AT5G10750 AT5G41060 AT2G39950 BRU6 CPK15
HEME2 SRF2 AT2G20250 AT2G01023 AT2G43480 AT4G21926 AT5G43540 CRF3 DUF6 AT1G59690 ATLP-1 AT3G41979 PRR3 PYRB OTLD1 RIBA2 AT4G37895 LCR68 AT3G20340 AT2G46630 MYB105 AT2G42750 AT3G24830 AT5G23890
